GO term: positive regulation of intracellular signal transduction
Species: Homo sapiens
Database: Gene Ontology annotations
Description: Any process that activates or increases the frequency, rate or extent of intracellular signal transduction.
Identifier: GO:1902533
Synonyms: positive regulation of intracellular signaling chain; up regulation of intracellular signal transduction; up regulation of intracellular signaling chain; up-regulation of intracellular signal transduction; up-regulation of intracellular signaling chain; upregulation of intracellular signal transduction
Parent terms: is a positive regulation of signal transduction; is a regulation of intracellular signal transduction
Regulates: positively regulates intracellular signal transduction
Child terms with annotated genes: positive regulation of thyroid hormone receptor signaling pathway (3); positive regulation of TOR signaling (87); positive regulation of intracellular steroid hormone receptor signaling pathway (13); positive regulation of toll-like receptor 3 signaling pathway (5); positive regulation of toll-like receptor 7 signaling pathway (5); positive regulation of toll-like receptor 8 signaling pathway (3); positive regulation of toll-like receptor 9 signaling pathway (12); positive regulation of hippo signaling (18); positive regulation of peroxisome proliferator activated receptor signaling pathway (10); positive regulation of canonical NF-kappaB signal transduction (228); positive regulation of MAPK cascade (424); positive regulation of retinoic acid receptor signaling pathway (5); positive regulation of calcium-mediated signaling (51); positive regulation of small GTPase mediated signal transduction (80); positive regulation of phosphatidylinositol 3-kinase/protein kinase B signal transduction (193); positive regulation of SMAD protein signal transduction (42); positive regulation of stress-activated protein kinase signaling cascade (19); positive regulation of nucleotide-binding domain, leucine rich repeat containing receptor signaling pathway (6); positive regulation of vitamin D receptor signaling pathway (5); positive regulation of protein kinase C signaling (3); positive regulation of inflammasome-mediated signaling pathway (33); positive regulation of cGAS/STING signaling pathway (17); positive regulation of nitric oxide-cGMP mediated signal transduction (3); positive regulation of cAMP/PKA signal transduction (19); positive regulation of phospholipase C/protein kinase C signal transduction (6); positive regulation of endoplasmic reticulum unfolded protein response (13); positive regulation of MDA-5 signaling pathway (4); positive regulation of RIG-I signaling pathway (13); positive regulation of non-canonical NF-kappaB signal transduction (58); positive regulation of signal transduction by p53 class mediator (38); positive regulation of cell cycle checkpoint (26); positive regulation of hypoxia-inducible factor-1alpha signaling pathway (1); positive regulation of SREBP signaling pathway (4); positive regulation of intrinsic apoptotic signaling pathway (51)
Aspect: biological process
Further genes annotated only to more specific terms: 1079
Evidence codes: IDA direct assay; IEA electronic annotation; IGI genetic interaction; IMP mutant phenotype; ISS sequence or structural similarity

Genes annotated directly (22):
- ACVR1 (activin A receptor type 1): involved in, IMP (has input SRC; occurs in endothelial cell of umbilical vein; part of BMP signaling pathway) PMID:26598555
- BMP6 (bone morphogenetic protein 6): involved in, IDA (has input SRC; occurs in umbilical artery endothelial cell; part of BMP signaling pathway) PMID:26598555
- CDH5 (cadherin 5): involved in, IDA (has input SRC; part of cell surface receptor signaling pathway; has input MAPRE3; part of cell surface receptor signaling pathway) PMID:23159740
- CLEC6A (C-type lectin domain containing 6A): involved in, ISS (occurs in macrophage; part of stimulatory C-type lectin receptor signaling pathway); IEA
- EFNA1 (ephrin A1): involved in, IGI with EPHA4 (has input LYN) PMID:24217950; IEA
- EPHA4 (EPH receptor A4): involved in, ISS (part of ephrin receptor signaling pathway); IEA
- FGF1 (fibroblast growth factor 1): involved in, IDA PMID:19229075
- ITGAV (integrin subunit alpha V): involved in, IMP (part of cell migration) PMID:26934001
- MIR1246 (microRNA 1246): acts upstream of, IGI with RELA (occurs in mesenchymal stem cell; part of positive regulation of tumor necrosis factor-mediated signaling pathway) PMID:28159925
- NLGN1 (neuroligin 1): involved in, ISS
- PECAM1 (platelet and endothelial cell adhesion molecule 1): involved in, IMP (has input GAB1; occurs in endothelial cell of umbilical vein; causally upstream of vasodilation) PMID:26706435
- PLCG2 (phospholipase C gamma 2): involved in, ISS (has input FOS; occurs in hepatocyte; part of positive regulation of cell cycle G1/S phase transition); ISS (has input MYC; occurs in hepatocyte; part of positive regulation of cell cycle G1/S phase transition); ISS (has input JUN; occurs in hepatocyte; part of positive regulation of cell cycle G1/S phase transition); IEA
- PLPP3 (phospholipid phosphatase 3): involved in, IDA (part of endothelial cell; has input LEF1; has input CTNNB1) PMID:20123964; IEA
- PTEN (phosphatase and tensin homolog): involved in, IMP (part of endothelial cell; has input LEF1; has input CTNNB1) PMID:20123964
- PTPN11 (protein tyrosine phosphatase non-receptor type 11): involved in, IMP (has input GAB1; occurs in endothelial cell of umbilical vein; causally upstream of vasodilation) PMID:26706435
- SLC8A2 (solute carrier family 8 member A2): acts upstream of or within, ISS (occurs in hippocampal formation; has input CAMK2A)
- TEK (TEK receptor tyrosine kinase): involved in, IMP PMID:19223473
- TNFSF11 (TNF superfamily member 11): involved in, IDA PMID:15248232
- TREM2 (triggering receptor expressed on myeloid cells 2): acts upstream of or within, IDA (occurs in mature microglial cell; has input SYK; part of cellular response to lipid) PMID:32514138 | involved in, IDA (has input SYK) PMID:31902528; IEA; ISS (occurs in microglial cell; has input SYK) PMID:29518356; ISS (occurs in microglial cell; has input GSK3B) PMID:29518356
- UBE2N (ubiquitin conjugating enzyme E2 N): involved in, IDA PMID:11057907
- UBE2V1 (ubiquitin conjugating enzyme E2 V1): involved in, IDA PMID:11057907
- VWF (von Willebrand factor): involved in, IDA (occurs in platelet) PMID:14656219

Genes annotated directly: involved in, IEA (21):
- ARHGAP6 (Rho GTPase activating protein 6)
- ARRB1 (arrestin beta 1)
- ARRB2 (arrestin beta 2)
- AVPR2 (arginine vasopressin receptor 2)
- CASR (calcium sensing receptor)
- GRM5 (glutamate metabotropic receptor 5)
- JAK2 (Janus kinase 2)
- LAMTOR2 (late endosomal/lysosomal adaptor, MAPK and MTOR activator 2)
- LAMTOR3 (late endosomal/lysosomal adaptor, MAPK and MTOR activator 3)
- MAP4K4 (mitogen-activated protein kinase kinase kinase kinase 4)
- MID1 (midline 1)
- MID2 (midline 2)
- MINK1 (misshapen like kinase 1)
- P2RX4 (purinergic receptor P2X 4)
- PDGFB (platelet derived growth factor subunit B)
- PTK2B (protein tyrosine kinase 2 beta)
- PTPRJ (protein tyrosine phosphatase receptor type J)
- SEMA4D (semaphorin 4D)
- SLC9A1 (solute carrier family 9 member A1)
- TAB1 (TGF-beta activated kinase 1 (MAP3K7) binding protein 1)
- TNIK (TRAF2 and NCK interacting kinase)

Complexes and other annotated entities (2):
- Amyloid-beta protein 40/42 oligomeric complex: involved in, IGI with UniProtKB:Q99NH8 (occurs in microglial cell; has input SYK) PMID:29518356; IGI with UniProtKB:Q99NH8 (occurs in microglial cell; has input GSK3B) PMID:29518356
- UBC13-UEV1A ubiquitin-conjugating enzyme E2 complex: involved in, IDA PMID:11057907
